Transcription factor: Ikzf1 (IKAROS family zinc finger 1) (part 2 of 6)
Species: Mus musculus
Database: UniBind robust binding sites
Method: ChIP-seq peaks with a well-placed motif match, within 1000 bases of a transcription start site; from most of the collection's experiments

Genes with a site, most supported first, continued:
Entpd1, Cutc, Cox15, Scd1, Nt5c2, Taf5, Dusp5, Acsl5, Fhip2a, B230217O12Rik, ENSMUSG00000110210, Grk5, Zfp950, Csf2ra, Echdc3, ENSMUSG00000087485, Gm37975, Mir7655, Dph7, Tor4a, Man1b1, Dnlz, ENSMUSG00000086779, Surf6, Med22,
Rpl7a, Gm23969, Gfi1b, Coq4, Trub2, Crat, Nup214, Ciz1, Morn5, Ndufa8, Psmb7, Baz2b, Cobll1, ENSMUSG00000086881, Mettl5, ENSMUSG00000085735, Gorasp2, Gm26558, Map3k20, Sp3, Plekha3, Ube2e3, Calcrl, Ctnnd1, ENSMUSG00000085417,
Lmo2, Arl14ep, Emc7, Aqr, ENSMUSG00000099470, Eif2ak4, Bmf, Rpusd2, Vps18, Tmem87a, Haus2, Lrrc57, Cdan1, Tubgcp4, Cops2, Gabpb1, ENSMUSG00000098024, Usp8, Snrnp200, 1810024B03Rik, Fahd2a, Mtln, Anapc1, Zc3h8, Ckap2l,
Gm14023, Rassf2, Shld1, Mcm8, Trmt6, Dtd1, Pygb, Psmf1, Rbck1, Bcl2l1, Plagl2, Aar2, Gm14302, Gm20458, Elmo2, Ube2v1, Ptpn1, Rtf2, LOC118568483, Dido1, Rgs19, Zfp704, Fxr1, Gm43077, 6430590A07Rik,
Noct, Rab33b, Gm38160, ENSMUSG00000036381, Mbnl1, 4931440P22Rik, Ccnl1, Gm37305, Serpini1, Pdcd10, Tmem144, Mnd1, Gatb, ENSMUSG00000085527, ENSMUSG00000106508, Sh2d2a, Prcc, Gpatch4, Lamtor2, Arhgef2, Rusc1, Slc50a1, Pygo2, S100a3, Cdc42se1,
Otud7b, Txnip, Lrig2, Mov10, Wdr77, Atp5pb, Gm42890, ENSMUSG00000057359, ENSMUSG00000105057, Mettl14, Ube2d3, 4930539J05Rik, Eif4e, Mir1956, Rap1gds1, Gbp3, Mcoln3, Fubp1, Cryz, Tyw3, Sdcbp, Gm11827, Pdp1, 1700123M08Rik, Nbn,
Fbxl4, Ufl1, Map3k7, Akirin2, Ube2r2, Kif24, Fam219a, Stoml2, Cd72, Ccin, Gne, Dcaf10, Alg2, Sec61b, Ptpn3, Atp6v1g1, Dennd4c, Caap1, Plaa, 4930407G08Rik, Zyg11b, Gpbp1l1, Nasp, ENSMUSG00000095676, Elovl1,
Zfp69, Mycbp, Gm12915, Mrps15, Adprs, Zmym6, Ak2, Khdrbs1, Fam76a, ENSMUSG00000101493, Tmco4, Vps13d, A430005L14Rik, Dffb, Cep104, Mrpl20, Tnfrsf18, 9430015G10Rik, A630072M18Rik, Pmpcb, Cdk5, Gm26608, Cenpa, Eif2b4, Snx17,
Zfp512, ENSMUSG00000106950, Gm43809, Babam2, Pisd, Prr14l, Depdc5, Gm43851, Mxd4, Tnip2, Dhx15, 9230114K14Rik, Smim20, Rbpj, Tbc1d19, Rell1, C030018K13Rik, Gm43837, Tmem156, Wdr19, Rfc1, Gm43552, Gm43323, Nsun7, Tmem33,
Gm40314, Tec, ENSMUSG00000107061, Clock, Gm7467, Exoc1, Ythdc1, Rchy1, Thap6, Wdfy3, ENSMUSG00000106492, Cdc7, ENSMUSG00000090030, Ccdc18, Pus1, Chek2, Hscb, Lhfpl7, Coro1c, Gm42797, Usp30, ENSMUSG00000086302, Gltp, Dynll1, ENSMUSG00000086368,
Gm15749, Oas2, Orai1, ENSMUSG00000106555, Kntc1, Rsrc2, Gtf2h3, Eif2b1, Ran, Rabgef1, Tmem248, Ap1s1, Ppp1r35, Psmg3, Gm26938, Mrm2, Nudt1, Ap5z1, Tnrc18, Rnf216, Zfp12, Tecpr1, Gm43267, Gm15708, Atp5mf,
Zfp655, Gtf3a, D5Ertd605e, ENSMUSG00000107271, Gm20488, N4bp2l2, Irf5, Zfp282, Gm28053, Gimap1, Hnrnpa2b1, Kbtbd2, ENSMUSG00000108080, Mad2l1, Serbp1, Rnf103, Capg, Tgoln1, Gm43890, Stambp, Alms1, Gm28720, Gm43936, Snrnp27, Aak1,
2610306M01Rik, Nfu1, Slc25a26, ENSMUSG00000107558, Thumpd3, Gm43868, Mtmr14, Tada3, Jagn1, Atg7, Vgll4, Phc1, Gapdh, Ndufa9, 2310001H17Rik, Smim10l1, Etfrf1, Dnai7, Fiz1, Zfp865, Zfp787, Gm45841, Gm36371, Zfp28, Rps5,
C5ar2, Slc1a5, Irgc, Ceacam2, Rab4b, Zfp607a, Mrps12, Sars2, Rinl, Zfp382, Tyrobp, Nfkbid, Fxyd5, Gramd1a, Zfp619, AI987944, Gm17102, Josd2, Fuz, Gm15545, Prmt1, Ruvbl2, Saal1, Atp10a, Selenos,
Gm45081, Akap13, Det1, ENSMUSG00000108791, ENSMUSG00000108757, Gm45206, 2900076A07Rik, Btbd1, Efl1, Saxo2, Gm39043, Kctd14, Aamdc, Rps3, Snord15a, Pold3, ENSMUSG00000109171, Arfip2, ENSMUSG00000089847, Gm45799, Rrp8, Ilk, Far1, Rras2, Mosmo,
ENSMUSG00000097343, Ino80e, Hirip3, Zfp553, Fbrs, Stx4a, Zfp646, ENSMUSG00000108381, Armc5, Zfp696, Tial1, Sec23ip, Gm44672, Fam53b, Fgfr2, Ctbp2, Tnni2, Tspan32os, Fadd, Pnpla6, Nsd3, Pomk, Thap1, Zfp703, Gtf2e2,
ENSMUSG00000049476, Gm29243, Tusc3, Galnt7, Tma16, ENSMUSG00000087266, Psd3, Gm10033, Borcs8, Rfxank, ENSMUSG00000079033, Pik3r2, ENSMUSG00000100691, Babam1, Gtpbp3, Tpm4, Rab8a, Gm16091, Ndufb7, Pkn1, Mir8111, Brme1, Cc2d1a, Farsa, Lonp2,
ENSMUSG00000098534, Brd7, Nlrc5, Adgrg1, Nutf2, ENSMUSG00000110586, Sntb2, Cmtr2, Glg1, Zfp1, Mon1b, Nudt7, Mbtps1, ENSMUSG00000104484, 2810013P06Rik, Taf5l, Fam76b, Zfp426, Ppan, S1pr2, Pde4a, Acp5, Septin7, Vps26b, Ncapd3,
Fli1, St3gal4, 4930581F22Rik, Ubash3b, ENSMUSG00000086360, Mpzl2, A830035O19Rik, Gm32742, Pou2af1, Hmg20a, Ulk3, Pml, Rpl4, Zwilch, Dpp8, ENSMUSG00000095738, Plekho2, Snx1, Herc1, Gtf2a2, Mindy2, Atosa, Cdc50a, 4930429F24Rik, Cep63,
Anapc13, Atp2c1, Rad54l2, Cdc25a, Scap, Klhl18, ENSMUSG00000089718, Cmtm8, Csrnp1, Sec22c, Usp27x, Gm14379, Rbm3, Rbm3os, Ddx3x, Mmgt1, Arhgap4, Vbp1, Tasl, Amer1, Morf4l2, Acsl4, Nbdy, ENSMUSG00000109128, Bclaf3,
G530011O06Rik, Sgk3, Snhg6, Tram2, Gm28287, Kcnq5, Ogfrl1, Imp4, Vma22, Il18rap, Tpp2, Tex30, Gm37535, Gm31812, Inpp1, Gm37863, Plcl1, 1700066M21Rik, 4930558J18Rik, Stradb, Trak2, Abi2, Raph1, Klf7, Cyp27a1,
Speg, Mff, ENSMUSG00000097564, Sp110, Gm16094, Cab39, Ing5, Tsn, Ddx18, Ccnt2, 2900009J06Rik, Dars1, Gm28857, Dyrk3, Ikbke, Dstyk, Ppp1r15b, Gm26616, Rabif, Ppp1r12b, Ptprv, Glrx2, Rgs18, Pla2g4a, Ptgs2,
Ptgs2os, C230024C17Rik, Acbd6, Tor1aip1, ENSMUSG00000049881, Rasal2, Zbtb37, Gas5, Scyl3, ENSMUSG00000102363, Tmco1, Cfap126, Ppox, Dedd, Slamf9, 4933439K11Rik, Dusp23, Zbtb18, Mir6904, Cnksr3, Zc3h12d, Shprh, Stx11, Pex7, ENSMUSG00000110967,
Cenpw, Hddc2, Fyn, Traf3ip2, Gm16364, Gtf3c6, ENSMUSG00000065870, Snord3a, Cdk19, Pdss2, 4933404K13Rik, Rtn4ip1, Crybg1, ENSMUSG00000075162, Asf1a, Septin10, Sowahc, Mcu, ENSMUSG00000071280, Chst3, Srgn, Ddx21, Gm47257, ENSMUSG00000055872, Mcm3ap,
Ybey, Trpm2, Pfkl, ENSMUSG00000112433, ENSMUSG00000112641, Rrp1, Hacl2, Ptbp1, Arid3a, Pcsk4, Reep6, Mbd3, Adat3, Scamp4, Fzr1, Tle6, Appl2, Mterf2, 1810014B01Rik, Nedd1, Cep83, Cep83os, Dusp6, Osbpl8, Glipr1,
Zfc3h1, Lyz2, ENSMUSG00000112539, Usp15, ENSMUSG00000099088, Gm4129, Gli1, Stat6, Hsd17b6, Myl6, Myl6b, Gm29585, Esyt1, Zc3h10, Pa2g4, Tmem198b, Dbnl, Pold2, ENSMUSG00000086839, Gm24000, Sertad2, Gm12043, B3gnt2, Papolg, ENSMUSG00000084769,
Bcl11a, Prorsd1, ENSMUSG00000085165, Mat2b, Ccnjl, Nhp2, Rmnd5b, Sec24a, Ppp2ca, Vdac1, Aff4, Gm17334, Rapgef6, Zfp692, Nt5m, ENSMUSG00000098502, Drg2, Smcr8, Usp22, Specc1, ENSMUSG00000086674, Cox10, ENSMUSG00000087497, Gm12305, Ntn1,
Arhgef15, Ctc1, Naa38, Kctd11, Mir6924, Wscd1, ENSMUSG00000105756, Sgsm2, Wdr81, Dbil5, Gemin4, Abr, Trp53i13, Phf12, Ift20, Tnfaip1, Lgals9, ENSMUSG00000070354, Evi2a, Suz12, Zfp207, C030013C21Rik, Slfn2, AA465934, Ap2b1,
ENSMUSG00000085235, Hnf1b, Rnft1, Mmd, Rsad1, Med1, Wipf2, Top2a, Ccr7, Acly, Hspb9, Kcnh4, Stat5b, Tubg2, Rundc1, Gm27029, Ptges3l, Tmub2, Ubtf, Plekhm1, Cdc27, Myl4, Ddx42, Cd79b, Prkca,
Gna13, Prkar1a, Slc39a11, Cd300a, Nherf1, Mrpl58, ENSMUSG00000085651, Nt5c, Grb2, Tsen54, Unk, Wbp2, Fbf1, Srsf2, Mfsd11, Snhg20, ENSMUSG00000088529, Mir6516, Septin9, Lgals3bp, Sgsh, Slc26a11, Rnf213, Reno1, Mrpl12,
ENSMUSG00000086929, Cenpx, Lrrc45, Csnk1d, Wdr45b, ENSMUSG00000113930, Nol10, ENSMUSG00000114024, Gm4419, Id2, Cbll1, Ccdc71l, Lsmem1, Mipol1, Prps1l3, Arf6, Slc38a6, Mthfd1, Gm47525, Gphn, Vti1b, Gm47766, S2bpcox16, Synj2bp, Gm17191,
ENSMUSG00000091947, Sipa1l1, Papln, Numb, Abcd4, Acyp1, Tmed10, Fos, Adck1, Gm5655, Gtf2a1, Gm10433, Trip11, ENSMUSG00000093579, Gm25203, Ddx24, Setd3, Ppp2r5c, ENSMUSG00000103898, Pacs2, ENSMUSG00000094075, Vipr2, Gm48079, Lyst, Yae1d1,
Gm48778, Gm11290, ENSMUSG00000104750, ENSMUSG00000104997, Hfe, Uqcrfs1, F13a1, Rreb1, Gm34466, Dek, Susd3, Bicd2, Sema4d, Faf2, Rab24, Mxd3, Hnrnpk, Rmi1, ENSMUSG00000113473, Fbp1, Ptch1, Uqcrb, Ramacl, Ptdss1, Mterf3,
Zfp712, ENSMUSG00000114516, Zfp595, Zfp456, Gm28041, Zfp429, Zfp748, 9430065F17Rik, Zfp85, Trip13, Brd9, Exoc3, Glrx, Mef2c, Zfyve16, Enc1, Cdk7, Kdg4, Srek1, Cwc27, Zswim6, Mir1904, Gm15287, Atxn7, Psmd6,
Ppif, Gm49616, Pbrm1, Gnl3, Capn7, ENSMUSG00000089241, Timm23, Parg, Gch1, Gm16617, Zfp219, Mettl3, Oxa1l, Lrp10, ENSMUSG00000115767, Haus4, Ap1g2, Dhrs4, Rnf31, Cab39l, Setdb2, Spata13, Mipep, Mipepos, Tnfrsf19,
Arl11, ENSMUSG00000099039, Gm37820, Mir6541, Mtmr9, Ccdc25, R3hcc1, Bmp1, Gm4606, Epsti1, Gpr180, Zfr, Dap, Rpl30, ENSMUSG00000115685, Eif3h, Ext1, Deptor, Gm9920, Zhx1, Gm29394, Phf20l1, Ago2, Ptp4a3, Zc3h3,
Zfp707, ENSMUSG00000116120, Scrib, Tonsl, Lrrc24, Csf2rb2, Tst, Mpst, Nol12, Gcat, Slc25a17, L3mbtl2, Naga, Siral2, Brd1, ENSMUSG00000097643, Slc38a1, Ccnt1, ENSMUSG00000091050, Gm29331, Arf3, Tuba1a, Gm49450, 4930578M01Rik, Gm49474,
Smagp, Atg101, Gpr84, Nlrc3, Eef2kmt, Litaf, Ppm1f, Mapk1, Lztr1, Dvl3, Gm16618, Polr2h, Dgkg, Opa1, Senp5, Nrros, Wdr53, Fbxo45, Iqcg, Rpl35a, Itgb5, Ccdc14, Slc49a4, Cox17, ENSMUSG00000095464,
Adprh, ENSMUSG00000097576, Ccdc191, Qtrt2, Naa50, Btla, Cip2a, Dzip3, Zfp654, Ifnar2, Smim11, Morc3, Hlcs, A630089N07Rik, ENSMUSG00000023795, 1700010I14Rik, Agpat4, Dll1, Psmb1, BC002059, Zfp54, Zfp995, Zfp947, Zfp946, 6330415G19Rik,
Zfp213, Elob, Tedc2, Zfp598, Ift140, Cramp1, Antkmt, Capn15, Atp6v0e, Gm17382, Ggnbp1, Bak1, Hmga1, Def6, ENSMUSG00000117007, Mtch1, Pde9a, U2af1, Brd4, Gm26549, Pglyrp2, Rps18, Vps52, H2-DMb2, Aif1,
Ppp1r18, ENSMUSG00000087443, Dhx16, H2-T22, Gm6034, Enpp4, Slc29a1, Pex6, Gm20517, Bysl, Med20, Tomm6, Tomm6os, Uhrf1, Clpp, Tnfsf9, Vav1, Vapa, Ralbp1, ENSMUSG00000117335, Washc1, ENSMUSG00000097282, Fam98a, Gm17315, Thada,
Prepl, Rhoq, ENSMUSG00000117628, Svil, Zfp438, Wac, ENSMUSG00000117505, Gm50035, Zscan30, Ammecr1l, Ercc3, Apc, Gm10548, Matr3, Cystm1, Sra1, Taf7, Dele1, Tmed7, Eif1a, Nedd4l, Cep192, 4930549G23Rik, Poli, Pias2,
Ark2n, ENSMUSG00000056682, Nfatc1, Gm10524, 4930445N18Rik, ENSMUSG00000024869, Nudt8, 4833408A19Rik, Ankrd13d, Cd248, Sart1, ENSMUSG00000117959, Znhit2, Cdca5, Zfpl1, Otub1, ENSMUSG00000099923, Eml3, Rom1, Gm50343, Gm50345, Gm50346, A430093F15Rik, Prpf19, Ccdc86,
Fam111a, Psat1, Gcnt1, Zfand5, Smarca2, Pum3, Rfx3, Plpp6, Spata6l, Cd274, Gm54639, Hhex, ENSMUSG00000089397, 1700122C19Rik, ENSMUSG00000069554, Tctn3, Blnk, Pik3ap1, Pgam1, Mms19, Hps6, Pprc1, Add3, Dclre1a, Nhlrc2,
Ablim1, Camk1d, Gm37851, Fbh1, Ankrd16, Pter, Arl5b, Nsun6, Ehmt1, Ndor1, Tmem203, Sec16a, 0610009E02Rik, Rexo4, Wdr5, Zdhhc12, Kyat1, Gpr107, D330023K18Rik, Ass1, Pomt1, ENSMUSG00000086216, Fbxw2, Ggta1, Ptgs1,
Dennd1a, Golga1, Ppp6c, Acvr2a, Rnd3, Nmi, Dpp4, Ifih1, Galnt3, Gm28638, Ppig, Pdk1, ENSMUSG00000086546, Sestd1, Dnajc10, Selenoh, Zdhhc5, Slc43a1, Kbtbd4, Ndufs3, Ttc17, 2810002D19Rik, Rag1, Nat10, Hipk3,
Cstf3, Slc12a6, Zfyve19, Ino80, Oip5os1, Ehd4, Serf2, Golm2, Gm14019, ENSMUSG00000081219, Trpm7, Morrbid, Rnf24, Cds2, Rrbp1, Sec23b, Naa20, Cd93, Nxt1, Apmap, Pofut1, Commd7, Cbfa2t2, Eif2s2, Ergic3,
6430550D23Rik, Ppp1r16b, Pigt, Zswim1, Ncoa3, Gm11464, Arfgef2, Kcnb1, 1110018N20Rik, Mocs3, Dpm1, ENSMUSG00000093752, Zbp1, Ctsz, Arfgap1, Uckl1, ENSMUSG00000088229, C030034L19Rik, Fabp5, Zfp639, Ttc14, Acad9, Anxa5, 1810062G17Rik, Mir7009,
Bbs12, ENSMUSG00000106441, Gm30074, Ufm1, Tsc22d2, Lekr1, 6430573P05Rik, Map9, Lrba, Etv3, Sema4a, Mex3a, Gba1, Thbs3, Muc1, Gm15417, Gm23723, Rab13, Psmb4, Mir8099-1, Tnfaip8l2, Prpf3, Gm26594, ENSMUSG00000087610, Rbm8a,
6330549D23Rik, Nudt17, Chd1l, Gm43075, Gdap2, Wdr3, Atp1a1, ENSMUSG00000074344, 2010016I18Rik, Gstm1, Gm12524, Amigo1, Stxbp3, Prpf38b, Dbt, Slc35a3, Pde5a, Arln, 4933405D12Rik, Sec24d, Snora24, ENSMUSG00000104960, Gm43006, Gar1, Ostc,
Nfkb1, Gm42822, Tspan5, Gtf2b, Znhit6, Zranb2, Chchd7, Ubxn2b, Coq3, Slc35a1, Mob3b, Aco1, Nfx1, Ubap2, Dnai1, Galt, Zbtb5, Tomm5, Hemgn, Erp44, Invs, Zfp189, Mrpl50, Abca1, Gm12596,
Slc31a2, Alad, Kdm4c, ENSMUSG00000085482, Zdhhc21, Cyp2j6, Tm2d1, ENSMUSG00000088548, E130102H24Rik, Cc2d1b, Gm12743, Stil, Gm12951, Mutyh, Toe1, Kif2c, Rnf220, Med8, Szt2, Gm12862, Ppih, Foxj3, Frg2f1, Exo5, Smap2,
Trit1, Akirin1, Mtf1, Stk40, AU040320, Ncdn, Zmym1, Smim12, Gja4, S100pbp, Zcchc17, Snrnp40, Srsf4, Ythdf2, Trnau1ap, Rcc1, Arid1a, Sh3bgrl3, Syf2, Srrm1, Rcan3, Pnrc2, ENSMUSG00000059291, ENSMUSG00000066178, Luzp1,
Hp1bp3, ENSMUSG00000078519, Necap2, Fbxo6, ENSMUSG00000084807, Camta1, Gtpbp10, Dbf4, Slc25a40, Tmem243, Rsbn1l, Napepld, 5031425E22Rik, Slc4a2, 2900005J15Rik, Insig1, Gm42450, Gm9924, Rbks, Fosl2, Ppp1cb, Tmem129, Tacc3, Tmem128, Wdr1,
ENSMUSG00000105459, Pgcka1, Tbc1d1, Polr2b, Noa1, Uba6, Mob1b, Antxr2, Arhgap24, Abcg3, Idua, Pgam5, ENSMUSG00000104576, Ssh1, Git2, Med13l, Ppp1cc, Vps29, Rad9b, Arpc3, Kdm2b, Gm38102, Vps37b, ENSMUSG00000106261, Mphosph9,
Mtrfr, Ncor2, ENSMUSG00000104932, Zfp11, Mrps17, Sbds, Rcc1l, B230377A18Rik, Bud23, Dnajc30, Nsun5, Cux1, Agfg2, Zcwpw1, Zfp113, Lamtor4, Trappc14, 6330418K02Rik, Micall2, Lfng, Gm43703, Pdap1, Bud31, Ptcd1, Cpsf4,
Zkscan5, Lnx2, Gm15411, Sem1, Asns, Mdfic, St7, Gm42852, Zfp800, Mkln1, Mkln1os, Cnot4, Trbv10, Fam131b, Zyx, Gm44731, Pdia4, Lrrc61, Fam221a, Mturn, Lsm5, Eif2ak3, Krcc1, Mir8112, Rmnd5a,
Chmp3, ENSMUSG00000107406, Elmod3, Dctn1, Sec61a1, Gm44430, Nup210, Xpc, Lsm3, ENSMUSG00000108574, Tmcc1, Zfand4, Clec4a1, Pex5, Gm20531, Atn1, Pianp, ENSMUSG00000030337, Ccnd2, Bcl2l14, Crebl2, Apold1, Ddx47, H4c16, Gm43969,
BC049715, Gm44013, Irag2, ENSMUSG00000087277, Mrps35, Caprin2, Leng9, Zfp628, Ccdc9, Ap2s1, Calm3, ENSMUSG00000086533, Qpctl, Gm16174, Phldb3, Gm4598, Cd79a, Zfp526, Pafah1b3, Lipe, Gm20479, Rps16, Kcnk6, Cebpg, Pop4,
Gm28453, Gm33989, Gm44818, Nr1h2, Scaf1, Rps11, Rpl13a, Cd37, Slc6a21, Gys1, Rpl18, Sphk2, Gtf2h1, Hps5, Spty2d1, Gm32031, Zdhhc13, Gm2788, Gas2, Chaserr, Klhl25, Gm44851, Gm44899, 3110040N11Rik, Gm45845,
Gm45016, Gm10160, Crebzf, Tmem126a, Gm44907, Ankrd42, Gm37008, Rab30, ENSMUSG00000074024, Alg8, Kcne3, ENSMUSG00000110301, Clpb, Anapc15, Numa1, Rhog, Trim68, Trim30c, Rpl27a, Tmem41b, Pik3c2a, ENSMUSG00000108461, Ubfd1, Ears2, Nsmce1,
Sbk1, Mvp, Zfp747, Tacc2, Bub3, Uros, Bccip, Ptpre, Echs1, Ctsd, Lsp1, Nap1l4, Cars1, ENSMUSG00000086828, Xab2, Pet100, Shcbp1, ENSMUSG00000098322, Atp7b, Alg11, Ash2l, Tti2, Snord13, Prag1, Lrp2bp,
Cenpu, Irf2, Gm16675, Cdkn2aip, Neil3, Hmgb2, Clcn3, Sh3rf1, Zfp868, Yjefn3, ENSMUSG00000110052, Isyna1, Arrdc2, Myo9b, Haus8, Niban3, Zfp882, Cherp, Large1, Tmem184c, Mmaa, ENSMUSG00000097174, Rnf150, Scoc, Zswim4,
Mri1, Dhps, Orc6, Fhod1, Edc4, Dpep2, Slc7a6os, Prmt7, Wwp2, Pkd1l3, Atxn1l, Cog4, Sf3b3, Dnaaf1, Hsdl1, Usp10, ENSMUSG00000092329, Zdhhc7, A130014A01Rik, Mir7687, Slc7a5, ENSMUSG00000074052, Banp, Gm27011, Cdk10,
Cog2, Fsaf1, Gnpat, Gm16237, Msantd4, Cwc15, Kdm4d, Zfp560, ENSMUSG00000110910, Mrpl4, Prkcsh, Odad3, Herpud2, Gm29642, Gm31408, Gm27201, Dcps, Gm16096, Thy1, Cep164, Sidt2, Sik3, Zpr1, Rdx, Peak1,
Snx33, Fam219b, ENSMUSG00000097445, Ubl7, ENSMUSG00000111180, Aagab, Iqch, Rbpms2, Usp3, Rab8b, Tpm1, Ccnb2, Slc17a5, Cox7a2, Dipk2a, Tfdp2, Stag1, Mrpl3, Ppm1m, Acy1, Hemk1, ENSMUSG00000102300, Traip, Ndufaf3, ENSMUSG00000103103,
ENSMUSG00000092915, Mir191, Elp6, Kif9, Lrrfip2, Nktr, Tcaim, Ppp2r3d, Bcor, Usp9x, Cdk16, Wdr44, Nkap, Stag2, Bcorl1, Slc25a14, Rap2c, Cd99l2, Mir7091, ENSMUSG00000088278, Spin4, Ercc6l, Abcb7, 5530601H04Rik, 2810403D21Rik,
Armcx1, Zmat1, Psmd10, Lhfpl1, Fam120c, A230072E10Rik, Tceanc, Gm15232, Cspp1, Arfgef1, Ncoa2, Gm38342, Paqr8, 6720483E21Rik, Efhc1, Smap1, Lmbrd1, Zfp451, Tmem131, ENSMUSG00000089767, Gm16894, Mrps9, Tgfbrap1, Gls, Ormdl1,
Pms1, Gm28778, Ankrd44, Mob4, Sgo2a, ENSMUSG00000089093, Gm26287, Cyp20a1, Eef1b2, Ndufs1, Rpe, Pnkd, Ctdsp1, Zfp142, Bcs1l, Inpp5d, Ramp1, Cops9, Gm53038, Serpinb12, Gm27184, Tmem185b, Epb41l5, Slc35f5, Gm37772,
Mcm6, Mdm4, Gm29257, Snrpe, Ptpn7, Ptprc, Zbtb41, Hmcn1, Tsen15, Rgsl1, Ralgps2, ENSMUSG00000101905, Gm26224, Gm22357, Gm22489, Suco, 2810442N19Rik, Tiprl, Tada1, Adamts4, Ly9, Cd84, Or10aa1, Coq8a, H3f3a,
H3f3aos, Pycr2, ENSMUSG00000089429, Gm5533, Aida, Brox, Hlx, Gm38155, Angel2, Pacc1, ENSMUSG00000097416, Ccdc170, Ipcef1, Stxbp5, ENSMUSG00000112146, Fbxo30, ENSMUSG00000097007, Cited2, Txlnb, Heca, Gm48483, Map3k5, Hbs1l, ENSMUSG00000097705, ENSMUSG00000097352,
Rnf146, Gm30698, Calhm6, ENSMUSG00000097742, Rev3l, Rpf2, Wasf1, Cdc40, Fig4, Zbtb24, Cd24a, Qrsl1, Ascc3, Gm16998, Lims1, ENSMUSG00000055958, Psap, Slc29a3, Slc25a16, Dna2, Ccdc6, Slc19a1, Itgb2, Tpgs1, E130317F20Rik,
Med16, ENSMUSG00000095023, Arhgap45, Cirbp, Mob3a, Dot1l, Sppl2b, Cactin, Nopchap1, Prdm4, Nup37, Parpbp, Scyl2, 1500026H17Rik, Actr6, Gm47591, Eea1, ENSMUSG00000112544, E2f7, Csrp2, Nap1l1, ENSMUSG00000112430, Atxn7l3b, ENSMUSG00000097185, Yeats4,
Gm48772, Cpsf6, Mdm2, Gns, Gm50454, Ppm1h, Ctdsp2, Pip4k2c, ENSMUSG00000098057, Rpl41, Rab5b, Dgka, Sf3a1, Ccdc157, ENSMUSG00000073145, Pus10, Pex13, Gm12066, Fancl, Lcp2, Dock2, Rack1, Gm16170, Gm12185, Tgtp1,
Gm12195, Irf1, Galnt10, Cnot8, Zfp672, Flii, Tmem11, Mapk7, Zswim7, Ttc19, Zkscan6, Gas7, Pik3r5, Cyb5d1, Derl2, Mis12, Nlrp1b, Pimreg, Ywhae, Glod4, Mrm3, Timm22, Nufip2, Slfn10, Pex12,
Aatf, Mrm1, Usp32, Dhx40, ENSMUSG00000096205, Srsf1, Gm11508, Trim25, Luc7l3, Snf8, Atp5mc1, Snx11, Arhgap23, Lasp1, Fbxo47, Cdk12, Mien1, Gm12352, Grb7, Eif1, Hap1, Stat5a, Coa3, Cntd1, Ifi35,
Brca1, Tmem106a, Dhx8, Etv4, Grn, Gm11627, Tlk2, Ccdc47, 1810010H24Rik, Pitpnc1, Cep112, Gm11696, Kcnj2, Gm11674, ENSMUSG00000085844, Mif4gd, Llgl2, Trim65, Acox1, Ten1, Snord1c, Usp36, Slc38a10, ENSMUSG00000085636, ENSMUSG00000043993,
Bahcc1, P4hb, Arhgdia, ENSMUSG00000102881, Mafg, Rab10os, Dtnb, Dnmt3aos, Adcy3, Ubxn2a, ENSMUSG00000096940, Sdc1, Ttc32, Smc6, Gen1, Hpcal1, Ywhaq, Gm17746, Rsad2, Rnaseh1, Crppa, ENSMUSG00000091007, Gm17056, Hectd1, 1700031P21Rik,
Sptssa, Nfkbia, Brms1l, Trappc6b, Pnn, Fbxo33, Pole2, Gm47545, Klhdc2, Daam1, Rhoj, Wdr89, Gm48226, Zfyve26, Zfp36l1, Exd2, Med6, Gm49654, Fam161b, Coq6, Aldh6a1, Lin52, Dlst, Nek9, Gm47819,
Vash1, ENSMUSG00000086689, Foxn3, Efcab11, Tdp1, Cpsf2, Ndufb1, ENSMUSG00000095174, Lyset, Moap1, Ccnk, Begain, Rcor1, Mark3, Atp5mj, Akt1, Gpr132, 9230104M06Rik, Tedc1, Ighv8-4, ENSMUSG00000106325, ENSMUSG00000076731, Esyt2, Tasor2, Idi1,
Gm48574, Mtr, Lgals8, Gm30239, Tbce, Pgbd1, ENSMUSG00000085788, Zscan26, Prss16, Gm11292, H4c4, H1f2, Acot13, Tdp2, 2610307P16Rik, Gm47076, ENSMUSG00000100022, Txndc5, ENSMUSG00000114638, Slc35b3, ENSMUSG00000096932, Gm48570, Hivep1, Gmpr, Kif13a,
ENSMUSG00000114681, Ninj1, Cenpp, Nol8, S1pr3, Thoc3, ENSMUSG00000080454, Higd2a, Nop16, Hnrnpa0, ENSMUSG00000021557, Ctla2a, Gm49391, Slc71a2, Zfp457, Gm17039, Gm28044, Zfp953, Zfp493, Med10, Ndufs6, Mrpl36, Tert, Gm47467, Rfesd,
Slf1, 2210408I21Rik, Tmem167, Xrcc4, Zcchc9, Tent2, Iqgap2, Poc5, Gfm2, Nsa2, Gm5086, Gtf2h2, Rad17, ENSMUSG00000052293, ENSMUSG00000078941, Ccdc125, Ccnb1, Adamts6, Srek1ip1, Dimt1, Kif2a, 3830408C21Rik, Setd9-ps, Ankrd55, Emb,
Gm17509, Gm47743, Top2b, Gm48163, Nr1d2, Zswim8, Dennd6a, Sfmbt1, Bap1, Phf7, Hacl1, Btd, Gm49387, ENSMUSG00000115523, Glud1, Gm49024, Ccser2, Tspan14, Txndc16, Gpr137c, Gm18811, Ktn1, Tmem260, Naa30, Ttc5,
Klhl33, Hnrnpc, Dad1, Psme1, Tinf2, Gm49067, Dhrs1, Nop9, Ripk3, Lats2, Gm49361, Rhobtb2, Bin3, Xpo7, Rubcnl, Akap11, Vwa8, Uchl3, Gm31072, 1700100I10Rik, Tgds, Dnajc3, Gm49768, Ipo5, Dock9,
Tm9sf2, ENSMUSG00000085615, Ghr, Wdr70, Nadk2, Spef2, Rai14, 4930556M19Rik, Tars1, Cct5, Cpq, Rnf19a, Rrm2b, ENSMUSG00000115249, Ubr5, Gm49312, Utp23, Zhx2, Derl1, 9130401M01Rik, Myc, Chrac1, Arc, Them6, Ppp1r16a,
Gm22107, Mfng, Gga1, Tomm22, Gm16575, Sun2, Gm16576, Gm23220, Tnrc6b, Aco2, Phf5a, Ccdc134, Tnfrsf13c, Tcf20, Pacsin2, Mcat, Samm50, Phf21b, Cdpf1, Tbc1d22a, Creld2, Alg12, Hdac10, Mapk11, Alg10,
Mir7648, Pus7l, Irak4, Ddn, Tuba1b, ENSMUSG00000116223, Fmnl3, Tmbim6, Gm16537, Gm49492, Galnt6, Nr4a1, Gm49499, Zfp740, Rarg, Slc61a1, ENSMUSG00000052414, Atf7, Adcy9, Coro7, Carhsp1, Tvp23a, Parn, Bfar, Pphln1-ps1,
Cebpd, Dnm1l, Ppil2, 2610318N02Rik, Mir130b, Mir301b, Snap29, Pi4ka, Med15, Magef1, Vps8, Map3k13, 1300002E11Rik, BC106179, Gm536, Pigx, Cep19, Osbpl11, Sec22a, Parp14, Rabl3, Gtf2e1, Gramd1c, Spice1, Rpl24,
Gm28037, Zbtb11, ENSMUSG00000102101, Trmt10c, Senp7, Tomm70a, Nit2, ENSMUSG00000097876, Tbc1d23, Crybg3, Arl6, 4930547E14Rik, Nsun3, Pros1, Gbe1, Samsn1, Mir155, Hemk2, Tiam1, ENSMUSG00000116582, Il10rb, Ifnar1, Gart, Son, Itsn1,
Cryzl1, Cbr3, Zbtb21, B230307C23Rik, ENSMUSG00000097874, Gm41517, Arid1b, Snx9, Rsph3a, Gm1604a, Mrpl18, Tcp1, Zfp51, Gm49691, Zfp948, Zfp994, Amdhd2, Atp6v0c, Abca3, Rnps1, D330041H03Rik, Rps2, Snora64, Snora78, ENSMUSG00000090101,
Msrb1, Telo2, Uqcc4, Pigq, ENSMUSG00000118107, Cuta, Nudt3, Pdxk-ps, Zfp871, ENSMUSG00000091968, Zfp763, Zfp101, Adamts10, Rgl2, Pfdn6, Wdr46, Brd2, Gm50336, Atp6v1g2, Nfkbil1, H2-Q4, Cchcr1, Tcf19, Ppp1r11, 9130008F23Rik,
Clic5, Cdc5l, B230354K17Rik, Polh, Xpo5, Tjap1, Ttbk1, Ppp2r5d, Trem1, Plcl2, Satb1, Gm5094, Chaf1a, Tnfaip8l1, Ticam1, Ankrd12, Gm9320, Myl12b, Nlrc4, Cebpzos, Cyp1b1, Dhx57, Morn2, Sos1, Cdkl4,
Thumpd2, Ppm1b, 1110020A21Rik, Prkce, Msh2, Foxn2, Usp14, ENSMUSG00000097440, Mir1901, Rnf138, Zfp397, Ino80c, Rmp24, Tpgs2, AW554918, Polr2d, Gm26533, Paip2, Gm50163, Gm50199, Ap3s1, Atg12, Tcof1, Grpel2, 1500015A07Rik,
4930546C10Rik, ENSMUSG00000110211, Mex3c, Dym, Gm50209, Dpp3, Slc29a2, Brms1, Snx32, Gm31166, Rela, Map3k11, Pcnx3, Gm50315, Gm16538, Slc25a45, Pola2, Batf2, Atg2a, Rps6ka4, Vegfb, Nudt22, Trpt1, Fermt3, Spindoc,
Rtn3, Slc3a2, Wdr74, Polr2g, Uqcc3, Fen1, Tmem258, Sdhaf2, Cpsf7, Tmem138, Cyb561a3, AW112010, ENSMUSG00000100529, Mrpl16, Cemip2, Cdc37l1, Sgms1os1, Rnls, Ifit1bl1, Fgfbp3, Cpeb3, Sorbs1, Pi4k2a, BC037704, Hif1an,
Mrpl43, Twnk, Gm50196, Gm24610, Pdcd11, Atp5mk, Gsto1, Casp7, Atrnl1, Eif3a, Nmt2, Prpf18, Atp5f1c, Kin, Itih5, Gm13293, Pfkfb3, Rsu1, Gm13270, Cacnb2, ENSMUSG00000075525, Enkur, Thnsl1, Spopl, Pnpla7,
Nelfb, Tubb4b, Notch1, AA645442, Vav2, Brd3, Urm1, Zer1, Lrrc8a, ENSMUSG00000100747, Tor1b, Slc25a25, Sh2d3c, Angptl2, Rc3h2, ENSMUSG00000108210, Tank, Itga6, Scrn3, Cirsr, Ift70b, Ift70a1, Nup35, Ptprj, Mtch2,
ENSMUSG00000087018, Prr5l, Gm13905, ENSMUSG00000085110, Cd44, Qser1, Kif18a, Ccdc34, Fam98b, Dnajc17, Rtf1, Ltk, Gm28042, ENSMUSG00000087458, Jmjd7, Pdia3, Catsper2, Hypk, Serinc4, Ctdspl2, Mageb3, Bloc1s6, Bloc1s6os, Secisbp2l, Zc3h6,
Gm10762, ENSMUSG00000103532, Sirpa, Vps16, Pced1a, ENSMUSG00000077004, Mrps26, 4930473A02Rik, Ap5s1, Lamr1-ps1, Tmem230, Dstn, Scrt2, Cox4i2, Efcab8, Stk4, Sdc4, Snx21, ENSMUSG00000085274, ENSMUSG00000083436, Snai1, ENSMUSG00000086348, Mims2, Cass4, Ythdf1,
Gmeb2, Snx16, Ythdf3, Mfn1, Ndufb5, Mrpl47, Elf2, Gm37170, Proser1, Exosc8, Alg5, Commd2, Rnf13, ENSMUSG00000106553, Gmps, Tiparp, Ift80, Smc4, Gm24150, Ppid, Etfdh, 4930579G24Rik, Ctso, Cd1d1, Fcrl1,
Glmp, Ubqln4, Ssr2, Clk2, Flad1, Adar, Gm43712, Rps27, Pi4kb, Cers2, ENSMUSG00000093424, Setdb1, Rprd2, Mrps21, C920021L13Rik, BC028528, H4c14, ENSMUSG00000095260, Rnf115, Polr3c, Csde1, Gm15471, Gm29560, Rhoc, I830077J02Rik,
Cd53, Kcna3, Lamtor5, ENSMUSG00000088185, Gm43435, Dph5, A930005H10Rik, Alg14, Cnn3, Mir760, Usp53, Alpk1, Manba, Pkn2, Gm43646, Lmo4, ENSMUSG00000105834, Wls, Rps20, Gm24016, Rab2a, Asph, Tmem67, Otud6b, Pnrc1,
Rars2, Orc3, Rigi, Ccdc107, Rmrp, Glipr2, 1700055D18Rik, Exosc3, Tex10, Smc2, Smc2os, Rad23b, Cdc26, Prpf4, Cntln, Focad, ENSMUSG00000054351, Gm12609, Ift74, Mysm1, ENSMUSG00000086251, Dhcr24, Czib, Ttc39a, Ttc39aos1,
Dynlt4, Gm12898, Nfyc, Ppie, Yrdc, 1110065P20Rik, Cdca8, Airim, Dnali1, Snip1, Lsm10, Psmb2, Zmym4, Yars1, Gmeb1, Sesn2, Gm12981, Ptafr, Ppp1r8, Gpn2, Cd52, Pdik1l, Stmn1, ENSMUSG00000092812, Ldlrap1,
Rsrp1, Nipal3, Gm13006, Fuca1, Gale, ENSMUSG00000085823, Eif4g3, Mul1, Ubr4, Crocc, Szrd1, Epha2, Zbtb17, Casp9, Mad2l2, Exosc10, Eno1, Klhl21, Acot7, Lrrc47, Ski, Prkcz, Atad3a, Atad3aos, Ccnl2,
Plekhn1, Gatad1, Phtf2, Tmem60, Orc5, 6030443J06Rik, Abcf2, 1700096K18Rik, Hadha, Hadhb, Slc35f6, Mir5625, Zfp513, Gm10463, Ywhah, Fam53a, Rnf4, Add1, Mir7036b, Nop14, Grk4, Cpeb2, Gm42555, Stim2, Rbm47,
Gm26725, Fryl, Ociad1, Ppat, Paics, Rest, Mthfd2l, Cdkl2, 2010109A12Rik, Ccni, Gm33100, Gm42759, Spp1, Gm42793, Gm43302, Gbp6, Lrrc8d, Zfp326, Atp5me, ENSMUSG00000118523, Gm43246, 2900026A02Rik, Mmab, Mvk, ENSMUSG00000081282,
Taok3, Rfc5, ENSMUSG00000086075, Rbm19, Ptpn11, Rpl6, Gm26205, Sh2b3, P2rx7, Cfap251, Mlxip, Cdk2ap1, Dhx37, Gm43752, Gm43474, Gm6598, Tyw1, Abhd11, Hip1, Rhbdd2, Polr2j, Prkrip1, Zkscan1, Zfand2a, Gm42424,
Mad1l1, Snx8, Card11, Wipi2, Fam220a, Smim10l3, ENSMUSG00000097287, Slc46a3, Slc7a1, Alox5ap, Hsph1, N4bp2l1, Sdhaf3, Gm26774, Ica1, Tmem168, Capza2, Lsm8, ENSMUSG00000106874, Atp6v1f, Mir182, Lncpint, 2210408F21Rik, Ift56, Adck2
